# PMC5838208-12539 2018 285 MOESM1 ESM.xlsx-Body regions-Down Methylated Body Regions

Organism: Homo sapiens
Source: Enrichr library Rummagene signatures
Set type: gene sets mined from supplementary tables of open-access papers
Resource: https://rummagene.com/

Labelled down (108):
BIK BLVRA CCIN CCL18 CCL3 CCL3L1 CCL3L3 CD300C CEACAM1 CEACAM21 CEACAM3 CEACAM4 CEACAM5 CEACAM6 CEACAM7 CHMP1B CPXCR1 CRYBB1 CYLC2 CYP8B1 DNAJB5 FFAR3 FUT4 FUT7 FXYD2
GNGT1 GPR42 GRAP2 HCST IFNL1 IFNL2 IFNL3 IL18 IL2 KRTAP15-1 KRTAP5-10 KRTAP5-2 KRTAP5-7 KRTAP9-2 KRTAP9-3 KRTAP9-4 KRTAP9-6 KRTAP9-7 KRTAP9-8 KRTAP9-9 LCE3A LCE3B LCE3C LCE3D LCE3E
LGALS9 LGALS9B LGALS9C LILRA5 LY96 MPDZ MROH9 MYO1A NCF4 OLAH OR10G4 OR10G8 OR10G9 OR10S1 OR10W1 OR2A4 OR2A7 OR4C3 OR4D2 OR4F6 OR51A7 OR51B6 OR56A5 OR5AS1 OR5M1
OR5M10 OR8H1 OR8H2 OR8H3 OR8K5 OR9G1 PDE6H PGLYRP4 PRM3 PSG1 PSG3 PSG4 PSG6 PSG7 PSG8 PSG9 REG3A REG3G RNASE2 RNASE3 RNF167 S100A8 SERPINB1 SLCO1B1 SLCO1B3
SLCO1B7 SMR3A TAS2R40 TNFRSF4 TNFSF14 TRIM50 VPREB1 ZNF880

Study: PMC5838208
